PMC7464644 F2
Homo sapiens, Enrichr library PFOCR Pathways 2023

Study: PMC7464644
Set type: genes read from a pathway figure of a published paper
Resource: https://pfocr.wikipathways.org/

Genes (11):
- ADM (adrenomedullin)
- ARG1 (arginase 1)
- CCL18 (C-C motif chemokine ligand 18)
- CSF1 (colony stimulating factor 1)
- CXCL1 (C-X-C motif chemokine ligand 1)
- EGF (epidermal growth factor)
- EGFR (epidermal growth factor receptor)
- EPHA4 (EPH receptor A4)
- IL6 (interleukin 6)
- SEMA4D (semaphorin 4D)
- STAT3 (signal transducer and activator of transcription 3)
